Gene set: CLATHRIN COAT OF ENDOCYTIC VESICLE
Species: Homo sapiens
Database: Enrichr library COMPARTMENTS Curated 2025
Set type: proteins located in a subcellular compartment
Resource: https://compartments.jensenlab.org/Search

Genes (9):
AP2A1, AP2A2, AP2B1, AP2M1, AP2S1, SGIP1, SLC18A3, STON1, STON2
